Organism: Gallus gallus
Source: miRDB v6.0
Method: targets predicted by MirTarget, scored from 50 to 100; a score above 80 is most likely real

Predicted targets, score 80 to 90 (30):
HMGCS1, MGP, MTMR6, CTSC, PROKR1, ARL11, DNAJC7, NUDT4, ANKRD54, ARHGAP10, CNEP1R1, PPARD, RNF10, FBLN7, TLCD4, PLXND1, RIMS2, GAB2, ETV1, RASSF2, PHOSPHO1, ANKRD13C, CBP7C1, KCTD6, CD28,
RALGPS2, TBL1XR1, ZCCHC14, IGDCC3, ZDHHC6

Predicted targets, score 90 to 100 (10):
- DGKB (diacylglycerol kinase beta)
- SZT2 (seizure threshold 2 homolog (mouse))
- HIPK3 (homeodomain interacting protein kinase 3)
- WDR37 (WD repeat domain 37)
- CBFA2T3 (CBFA2/RUNX1 translocation partner 3)
- ELL (elongation factor for RNA polymerase II)
- CBFB (core-binding factor beta subunit)
- CSNK1D (casein kinase 1 delta)
- ASTE1 (asteroid homolog 1)
- CNKSR3 (CNKSR family member 3)

Transcript models since retired from RefSeq, score 80 or more (31):
XM_015299441 XM_015281877 XM_004940501 XM_015291427 XM_015291426 XM_015284941 XM_004940502 XM_015277945 XM_004940506 XM_015295751 XM_015290629 XM_015281876 XM_015298675 XM_015300056 XM_015284942 XM_015284938 XM_015277937 XM_004940505 XM_015295750 XM_004938767 XM_015281081 XM_004937738 XM_015284226 XM_015284940 XM_015281879
XM_004940510 XM_015286890 XM_015284937 XM_004940500 XM_015284939 XM_015284251

microRNA: gga-miR-132b-5p
